Organism: Mus musculus
Source: MSigDB 2026.2.Mm, Mammalian Phenotype Ontology

Members (15):
Alox15 B3gnt5 Bcl3 Flt3 Foxp3 Ikzf1 Kif15 Lamp2 Ltb Nfkb2 Nkx2-3 Pcsk1 Phf20 Sell Tnf

Gene set: MP_INTERMINGLED_SPLEEN_RED_AND_WHITE_PULP
no clear demarcation of the spleen red and white pulp tissue
Exact source: MP:0008475
